microRNA set: regulation of dopaminergic neuron differentiation (GO:1904338)
Species: Mus musculus
Database: miEAA, GO Annotations indirect mature

microRNAs (1):
mmu-miR-22-5p
